GO term: positive regulation of post-transcriptional gene silencing
Species: Arabidopsis thaliana
Database: Gene Ontology annotations
Description: Any process that increases the frequency, rate or extent of the inactivation of gene expression by a posttranscriptional mechanism.
Identifier: GO:0060148
Synonyms: positive regulation of posttranscriptional gene silencing
Parent terms: is a positive regulation of biological process; is a regulation of post-transcriptional gene silencing
Regulates: positively regulates post-transcriptional gene silencing
Child terms with annotated genes: positive regulation of post-transcriptional gene silencing by RNA (2)
Aspect: biological process
Evidence codes: IMP mutant phenotype

Genes annotated directly (1):
- RDR1 (RNA-dependent RNA polymerase 1): acts upstream of or within, IMP PMID:17586651

Further genes annotated to more specific terms (2):
- emb1138 (DEAD box RNA helicase (RH3))
- EMB2770 (pre-mRNA splicing factor-like protein)
